Organism: Homo sapiens
Source: Probes & Drugs

Targets (7):
- PIP4K2C (phosphatidylinositol-5-phosphate 4-kinase type 2 gamma): inhibitor; biochemical pActivity 6.1
- NLK (nemo like kinase): inhibitor; biochemical pActivity 6.69
- MAPK9 (mitogen-activated protein kinase 9): inhibitor; biochemical pActivity 6.96
- MAPK8 (mitogen-activated protein kinase 8): inhibitor; biochemical pActivity 6.33
- MAPK14 (mitogen-activated protein kinase 14): inhibitor; biochemical pActivity 8.11
- MAPK11 (mitogen-activated protein kinase 11): inhibitor; biochemical pActivity 6.2
- MAPK10 (mitogen-activated protein kinase 10): inhibitor; biochemical pActivity 7.03

Compound: RO5033700-000
